Curated Gene Ontology annotations of one organism
Evidence codes: ISS sequence or structural similarity

mitochondrial inner membrane (cellular component, GO:0005743)
- MT-CYB (Cytochrome b): located in, ISS

Organism: Crossoptilon crossoptilon
